RNA polymerase II cis-regulatory region sequence-specific DNA binding
Candida albicans SC5314, Gene Ontology annotations

Binding to a specific upstream regulatory DNA sequence (transcription factor recognition sequence or binding site) located in cis relative to the transcription start site (i.e., on the same strand of DNA) of a gene transcribed by RNA polymerase II.

Identifier: GO:0000978
Parent terms: is a RNA polymerase II transcription regulatory region sequence-specific DNA binding; is a cis-regulatory region sequence-specific DNA binding
Aspect: molecular function
Evidence codes: IBA biological aspect of ancestor; IEA electronic annotation; IMP mutant phenotype

Genes annotated directly (9):
- CAP1 (DNA-binding transcription factor): enables, IEA
- HAP3 (Hap3p): contributes to, IBA
- HAP31 (Hap31p): contributes to, IBA
- HAP5 (Hap5p): contributes to, IBA
- SKN7 (kinase-regulated stress-responsive transcription factor): enables, IEA; IBA
- SWI4 (SBF complex DNA-binding subunit): contributes to, IEA
- SWI6 (transcriptional regulator): enables, IEA
- TAC1 (Tac1p): enables, IMP PMID:38860767
- ZNC1 (Znc1p): enables, IMP PMID:38860767

Genes annotated directly: enables, IBA (53):
ZCF14, GCN4, NRG1, STP2, RFG1, RLM1, FKH2, MIG2, MED8, CPH2, GLN3, SFL2, YOX1, MIG1, GAT1, ADR1, CSR1, SSN6, TRY5, OFI1, HCM1, RFX1, RCA1, TCC1, ZCF8,
MAC1, CRZ1, MCM1, BAS1, ACE2, SKO1, CAALFM_C306150WA, CTA8, PZF1, GZF3, SFU1, MET32, CUP2, TEC1, TYE7, CAALFM_C504410CA, CUP9, SFL1, RTG3, HOT1, MRR2, HMS1, CAALFM_CR02510WA, CAALFM_C205640WA, CAALFM_C207370WA,
ZMS1, CAALFM_C111690WA, BCR1
